# MP_ABNORMAL_MALE_REPRODUCTIVE_GLAND_PHYSIOLOGY

Organism: Mus musculus
Source: MSigDB 2026.2.Mm, Mammalian Phenotype Ontology

any functional anomaly of any sex gland that is part of the male reproductive system

Members (80):
4930590J08Rik, Acsbg1, Adra1b, Aire, Akap12, Alk, Asb17, Baz1a, Bmi1, Btbd18, Ccdc38, Cdkn1b, Cep63, Cfap61, CK137956, Cry1, Csf1, Csf1r, Cyp19a1, Eaf2, Elac2, Fads2, Foxs1, Frey1, Fshr,
Gal, Galnt3, Ggnbp2, Ghr, Gsx1, H3f4, Hoxb13, Htr3a, Ide, Kash5, Kif1c, Knstrn, Kpna6, Ldhc, Lgals3, Lgr4, Lhcgr, Mast4, Mei4, Mex3b, Morn2, Ndufa13, Nkx2-1, Nkx3-1, Nr0b2,
Pfn4, Pias2, Pik3cb, Pithd1, Pld6, Pramel1, Prl3c1, Rnf138, Rnf216, Rpl39l, Scrib, Serpine2, Sgms1, Sirt1, Slc14a1, Slc33a1, Spocd1, Stat5a, Sun1, Tgfb2, Tmem249, Tmprss2, Tnf, Tsga8, Ttll9,
Tulp2, Vip, Wfdc15a, Xpo4, Zglp1

Exact source: MP:0013327
